Cdc73/Paf1 complex (GO:0016593)
Mus musculus, miEAA, GO Annotations indirect mature

microRNAs (5):
- mmu-miR-466i-3p
- mmu-miR-362-3p
- mmu-miR-9-5p
- mmu-miR-329-3p
- mmu-miR-466f-3p
